Transcription factor: ZNF142 (zinc finger protein 142)
Species: Homo sapiens
Database: ChEA3 tissue library, other lower GI
Content: genes co-expressed with the factor in samples of this tissue

Co-expressed genes (300):
NUP214, SLC38A7, SUPT5H, ATF6B, ATN1, DUSP8P5, TMEM214, CAPNS1, BRD2, SZRD1, SYVN1, SLC2A1, SAMD4B, SEC61A1, SEC16A, RETREG2, AP3D1, PKM, PACS1, PLXNA1, DAG1, SMPD4, DENND2B, SLC44A2, TRPV4,
UBA1, WASF2, TMEM127, VPS37D, EVI5L, ZDHHC18, PPRC1, TSPAN14, RPN1, MGRN1, FGFRL1, PIGQ, MTCL2, MYO1C, FBLN1, PML, AKT2, CYB5R3, ATP6AP1, CLPTM1, SOX13, USP36, BAG6, AC004985.12, PLXNB2,
PSME3, SSH3, EIF4G1, TBC1D9B, ZC3H18, PTPN23, FAAP100, RNF187, ZDHHC8, VAT1, DHX34, PIGT, SMPD1, GRN, CLSTN1, PPIL2, OTUD5, VAC14, MFSD12, GRAMD1A, MRPL49, CDC42BPB, MAP4, PHC1P1, KMT2B,
HDAC7, POLR2A, PLEKHG2, TMEM94, UBAP2L, NDST2, MKNK2, BCL9L, TTLL12, MAN2B2, CSNK1E, TRAF7, LRFN3, SCAMP2, REEP4, PLEKHM2, CAPZB, KIAA0319L, TBC1D25, TXLNA, NECTIN2, MPV17L2, FPGS, MRTFA, CARM1,
RP11-460E7.8, UBE2O, MEN1, CAD, SUPT6H, UBE3B, PITPNA, NCOA6, SQSTM1, PITPNM1, ARHGAP1, SLC35B2, TMEM63B, RAB36, GORASP2, CEP164, FLOT2, SAMD1, GTF3C1, TBC1D16, CYTH2, POLDIP3, MAPK11, SND1, NCOR2,
HDLBP, POLR1A, UBE2I, ATXN7L3, TMEM129, PRRC2A, LARP1, DPP9, PCNX3, RING1, ACTN4, RANBP3, DNAJB2, NOP2, GPI, ZNF517, GGA3, GPAT4, LZTR1, DLGAP4, GAPDH, BSG, TEKTIP1, AP5Z1, TPD52L2,
MED12, GRINA, PLXNA3, ARF1, R3HDM4, ANKRD52, CALR, ASB16, CAMTA2, FASN, INTS15, ECE1, RNF10, MED15, COPG1, ARHGDIA, WIZ, SP2, USP5, PTPRS, WFS1, MBD6, CRTC2, KATNIP, LRP10,
SLC9A1, SHC1, CFL1, DDOST, CHPF, DPY19L2P5, SCAMP4, TKT, GBA1, CCDC92, ZDHHC1, SLC39A13, POM121C, DPF2, MSN, FLYWCH1, MT-CO1, MCAT, DGCR2, CABIN1, SSBP3, IFT140, MARK4, PFN1, STK11IP,
PSMD2, GIT1, ZYX, ATG2A, POM121, CTB-50L17.10, ZDHHC9, NACC1, B4GALT3, GNAI2, RERE, GAA, TM9SF4, HCFC1, EIF5A, TEX261, TRIM65, CCDC154, RNF41, CD63, TSPAN17, CHPF2, ADIPOR1, ZNF777, PIP5K1C,
EVC, AC006014.8, STX1A, SYS1-DBNDD2, PYCR2, GDI1, AHNAK2, LDLRAP1, MYBBP1A, ARFGAP1, CLCN7, TMEM115, INPPL1, FLOT1, CHST3, TAF1C, USF2, ATG13, ATG9A, MED25, POFUT2, TMEM250, FSCN2, KHSRP, EIF3C,
MANF, IPO4, NXF1, CACTIN, CDK16, MYADM, BAZ2A, RPS6KA2, HK1, RP11-22B23.1, RPL27, MYPOP, HNRNPUL1, CNTNAP1, AP2B1, CD276, MICALL1, RPN2, ARAF, PPIB, SF1, CELSR2, ANGEL1, C11orf68, GLB1,
CTD-2666L21.3, BCL2L1, LAMP1, RAB11B, PAF1, ATXN2L, TRIM26, SLC48A1, ANXA11, CD99, CNOT12, SRCAP, AP2M1, ARF3, MBOAT7, APMAP, CNN2, PITRM1, DCTN1, BTBD2, ACTR1A, STRN4, MTHFD1L, SHKBP1, CD81
